Gene set: PMC2813875-pone.0008990.s004.xls-Genes Up Common-Gene Name
Species: Homo sapiens
Database: Enrichr library Rummagene signatures
Study: PMC2813875
Set type: gene sets mined from supplementary tables of open-access papers
Resource: https://rummagene.com/

Labelled up (420):
AAR2, ACAP1, ACTG1, ACTR2, ADCY7, ADGRE1, ADGRE2, ADGRE5, ADPGK, AGXT, AIF1, AKNA, AMPD2, ANXA2, ANXA2P2, APBB1IP, APOBEC3B, APOBEC3D, APOBEC3F, APOBEC3G, APOBEC3H, ARHGAP15, ARHGAP25, ARHGAP4, ARHGAP45,
ARHGAP9, ARHGDIB, ARHGEF1, ARPC1B, ARPC2, ARRB2, ASB18, ATG16L2, ATP1A1, ATP2A3, ATP8B3, B2M, BATF, BCL2A1, BIN2, BIRC3, BST1, BTK, CALM2, CAMTA1, CAP1, CASP1, CASP4, CASP5, CASP8,
CCDC28B, CCDC88C, CD244, CD300A, CD300LF, CD33, CD37, CD44, CD47, CD48, CD53, CD74, CD84, CDC42SE1, CDC42SE2, CDKN1B, CELF2, CHRM3, CHST11, CIITA, CLNK, CMTM6, CNN2, CNPY3, COP1,
CORO1A, CORO7, CRLF3, CSF2RB, CSF3R, CSK, CSNK1A1, CTSS, CTSW, CXCR4, CYBC1, CYSLTR1, CYTH4, DAPP1, DCK, DEF6, DENND3, DGKA, DHTKD1, DOCK10, DOCK11, DOCK2, DOCK8, DOK3, DRD5,
DTX2, E2F3, EIF4B, ELF1, ELF4, ELMO1, ELOVL5, EMB, EMP3, EPSTI1, ERICH5, ESYT3, ETV6, EVI2A, EVI2B, FABP5, FABP5P3, FAM117A, FAM78A, FANCC, FCER1A, FDPS, FERMT3, FGD3, FKBP1A,
FKBP1C, FLI1, FMNL1, FOXK1, FOXO3, FRRS1, FXYD5, GAB3, GAP43, GAPT, GBP5, GCA, GIMAP6, GLIPR1, GLIPR2, GLYCTK, GMFG, GMIP, GNAI2, GNAT2, GPR174, GRIN1, GRK2, GSTM3, GYPA,
GYPB, GYPC, GYPE, H2AC4, H2AC8, H3-3A, H3-5, HACD4, HBE1, HCLS1, HCST, HLA-DMB, HLA-DRA, HMGA1, HNRNPC, HNRNPCL1, HNRNPCL2, HNRNPCL4, HSH2D, IFIT3, IFT22, IKBKE, IKZF1, IL1B, IL2RG,
INMT, IRAG2, IRAK3, IRAK4, IRF1, IRF2BP2, IRF9, ISG20L2, ITGA4, ITGAL, ITGB2, JAK3, JAML, KCNA3, KCNAB2, KLHL6, KLRG1, KRT16, LAIR1, LAIR2, LAPTM5, LAT2, LAX1, LBR, LCP1,
LCP2, LGALS9, LGALS9B, LGALS9C, LMNB1, LPCAT2, LSP1, LST1, LY75, LY75-CD302, LYL1, LYN, MACROH2A1, MAP4K1, MAPK14, MAPRE1, MBOAT1, MBOAT7, MCL1, MCTP2, MCUB, MDM2, MFNG, MLKL, MPIG6B,
MPP1, MPRIP, MRGPRX2, MRGPRX3, MSN, MX1, MX2, MYO1F, MYO1G, NADK, NBEAL2, NCF4, NCKAP1L, NFATC2, NFE2, NIN, NLRC3, NLRC5, NLRP3, NRROS, NSUN5, NSUN5P2, NUP210, OAS3, OASL,
OR2W3, P2RX1, PAK2, PARVG, PBX2, PDE7A, PFKFB2, PGK1, PIK3CD, PIK3CG, PIM1, PIM2, PLAC8, PLAUR, PLCB2, PLEK, PLEKHA4, PLXNC1, PPBP, PPM1F, PPP1R14B, PPP1R18, PRDX5, PREX1, PRKCB,
PSD4, PSMB9, PSME1, PTBP3, PTGER2, PTGS1, PTGS2, PTPN22, PTPN6, PTPRC, PTPRCAP, PYCARD, PYGL, R3HDM4, RAB12, RAB37, RAB3D, RAC2, RAD23B, RAP1B, RAP1BL, RASGRP2, RASGRP4, RASSF1, RBMX,
RCSD1, RFLNB, RGS10, RGS18, RHOG, RHOH, RIN3, RIPK3, RIPOR2, RNASE2, RNASE3, RNASEL, RNASET2, RNF141, RNF213, RNF24, RNF44, RNPC3, RP2, RPL12, RPL18, RPL19, RPL39, RPL4, RPS10,
RPS12, RPS17, RPS18, RPS28, RPS29, RPS6KA1, RPS7, RSRP1, RUNX1, RUNX2, S100PBP, S1PR4, SASH3, SATB1, SCML4, SELL, SELPLG, SEMG1, SEMG2, SERPINE1, SESN3, SHKBP1, SIGLEC6, SIPA1, SIRPB1,
SIRPG, SKAP2, SLA2, SLC12A6, SLC14A2, SLC24A5, SMS, SNX12, SNX20, SP100, SPI1, SPRR2A, SPRR2B, SPRR2D, SPRR2E, SPRR2F, SPRR2G, SQSTM1, ST8SIA4, STAT1, STK10, STK17B, STK4, SYNGR2, SZT2,
TACC3, TAGAP, TALDO1, TAP1, TAP2, TASL, TBC1D10C, TBX10, TBXAS1, TEDC2, TESPA1, TGFB1, THEMIS2, TIPE2, TKT, TMC8, TMEM156, TMEM71, TMPRSS7, TNFAIP8, TNFSF13B, TNFSF8, TPM3, TRAF3IP3, TRAF5,
TRANK1, TREM2, TRIM38, TSPAN32, TSPO, TXK, UBA7, UCP2, UNC13D, USF1, USP15, VAV1, VPS53, WASF2, WDFY4, WIPF1, XRCC2, ZC3HAV1, ZEB2, ZNF185
